microRNA set: positive regulation of alpha-beta T cell differentiation (GO:0046638)
Species: Homo sapiens
Database: miEAA, GO Annotations indirect mature

microRNAs (163):
hsa-miR-500a-3p hsa-miR-3652 hsa-miR-3622b-3p hsa-miR-4764-5p hsa-miR-526b-5p hsa-miR-3176 hsa-miR-6839-5p hsa-miR-7155-5p hsa-miR-16-5p hsa-miR-4284 hsa-miR-133a-3p hsa-miR-330-5p hsa-miR-4689 hsa-miR-92b-3p hsa-miR-1827 hsa-miR-5571-3p hsa-miR-130a-3p hsa-miR-6764-3p hsa-miR-92a-3p hsa-miR-377-5p hsa-miR-5186 hsa-miR-7851-3p hsa-miR-1271-3p hsa-miR-101-3p hsa-miR-32-5p
hsa-miR-3612 hsa-miR-378j hsa-miR-7847-3p hsa-miR-1307-3p hsa-miR-619-5p hsa-miR-574-5p hsa-miR-4695-5p hsa-miR-3135b hsa-miR-6788-5p hsa-miR-200c-3p hsa-miR-6824-3p hsa-miR-455-3p hsa-miR-3191-5p hsa-miR-3689a-3p hsa-miR-6840-3p hsa-miR-6867-5p hsa-miR-4782-5p hsa-miR-504-3p hsa-miR-367-3p hsa-miR-4797-5p hsa-miR-122-5p hsa-miR-3915 hsa-miR-6516-5p hsa-miR-106a-3p hsa-miR-133b
hsa-miR-518c-5p hsa-miR-3689b-3p hsa-miR-3666 hsa-miR-7154-3p hsa-miR-3170 hsa-miR-6499-3p hsa-miR-582-5p hsa-miR-6780a-5p hsa-miR-378a-3p hsa-miR-1292-3p hsa-miR-186-5p hsa-miR-4438 hsa-miR-4711-3p hsa-miR-4504 hsa-miR-542-3p hsa-miR-324-3p hsa-miR-1304-3p hsa-miR-766-5p hsa-miR-765 hsa-miR-193b-5p hsa-miR-1306-5p hsa-miR-6858-5p hsa-miR-196a-5p hsa-miR-1913 hsa-miR-767-5p
hsa-miR-567 hsa-miR-6887-3p hsa-miR-3622a-3p hsa-miR-6890-3p hsa-miR-4781-3p hsa-miR-3922-3p hsa-miR-7151-3p hsa-miR-30b-3p hsa-miR-6511a-5p hsa-miR-1228-3p hsa-miR-550a-5p hsa-miR-301a-3p hsa-miR-4537 hsa-miR-6851-5p hsa-miR-4313 hsa-miR-147a hsa-miR-548t-5p hsa-miR-454-3p hsa-miR-1471 hsa-miR-363-3p hsa-miR-3689d hsa-miR-124-3p hsa-miR-3150b-3p hsa-miR-6882-3p hsa-miR-4638-5p
hsa-miR-6807-5p hsa-miR-6779-5p hsa-miR-4425 hsa-miR-4257 hsa-miR-6818-5p hsa-miR-4295 hsa-miR-301b-3p hsa-miR-6894-5p hsa-miR-297 hsa-miR-1296-5p hsa-miR-4772-3p hsa-miR-655-5p hsa-miR-3689c hsa-miR-223-5p hsa-miR-6506-5p hsa-miR-4430 hsa-miR-431-5p hsa-miR-1225-3p hsa-miR-4767 hsa-miR-6086 hsa-miR-5589-5p hsa-miR-2467-3p hsa-miR-335-5p hsa-miR-1233-3p hsa-miR-7108-3p
hsa-miR-93-5p hsa-miR-498-5p hsa-miR-6504-3p hsa-miR-1224-5p hsa-miR-548az-5p hsa-miR-6855-5p hsa-miR-661 hsa-miR-4433b-3p hsa-miR-6852-5p hsa-miR-887-5p hsa-miR-506-3p hsa-miR-593-3p hsa-miR-25-3p hsa-miR-6741-3p hsa-miR-6880-5p hsa-miR-130b-3p hsa-miR-5010-3p hsa-miR-326 hsa-miR-1-3p hsa-miR-550a-3-5p hsa-miR-6765-3p hsa-miR-4784 hsa-miR-1273h-5p hsa-miR-665 hsa-miR-92a-1-5p
hsa-miR-1910-3p hsa-miR-3116 hsa-miR-650 hsa-miR-6134 hsa-miR-4731-5p hsa-miR-148b-3p hsa-miR-30c-2-3p hsa-miR-513b-3p hsa-miR-595 hsa-miR-5706 hsa-miR-30c-1-3p hsa-miR-5089-5p hsa-miR-1301-3p
